Organism: Mus musculus
Source: miEAA, miRTarBase mature

microRNAs (4):
mmu-miR-324-3p, mmu-miR-340-5p, mmu-miR-362-5p, mmu-miR-758-3p

microRNA set: Pan3
